microRNA set: GO0045542 positive regulation of cholesterol biosynthetic process
Species: Mus musculus
Database: miEAA, miRWalk GO mature

microRNAs (5):
mmu-let-7b-5p mmu-miR-19b-3p mmu-miR-24-3p mmu-miR-33-5p mmu-miR-7b-5p
